H2AC1 (Homo sapiens): relations recorded in MSigDB transcription factor motif sets

H2AC1 has its expression controlled by MEF2A; PCBP1; POU2F1; TBP.